peptide metabolic process (GO:0006518)
Drosophila melanogaster, FlyEnrichr library GO Biological Process 2018

Set type: genes annotated to a Gene Ontology biological process

Genes (71):
- CG11596 (uncharacterized protein)
- CG11771 (uncharacterized protein)
- CG11951 (uncharacterized protein)
- CG2111 (uncharacterized protein)
- CG30022 (uncharacterized protein)
- CG31198 (uncharacterized protein)
- CG31233 (uncharacterized protein)
- CG32473 (uncharacterized protein)
- CG33178 (uncharacterized protein)
- CG42335 (uncharacterized protein)
- CG4467 (uncharacterized protein)
- CG4678 (uncharacterized protein)
- CG5849 (uncharacterized protein)
- CG6071 (uncharacterized protein)
- CG7653 (uncharacterized protein)
- CG7791 (uncharacterized protein)
- CG8773 (uncharacterized protein)
- CG8774 (uncharacterized protein)
- CG9806 (uncharacterized protein)
- eEF1gamma (eukaryotic translation elongation factor 1 gamma)
- Gclc (Glutamate-cysteine ligase catalytic subunit)
- gfzf (GST-containing FLYWCH zinc-finger protein)
- Ggt-1 (gamma-glutamyl transpeptidase)
- GstD1 (Glutathione S transferase D1)
- GstD10 (Glutathione S transferase D10)
- GstD11 (Glutathione S transferase D11)
- GstD2 (Glutathione S transferase D2)
- GstD3 (Glutathione S transferase D3)
- GstD4 (Glutathione S transferase D4)
- GstD5 (Glutathione S transferase D5)
- GstD6 (Glutathione S transferase D6)
- GstD7 (Glutathione S transferase D7)
- GstD8 (Glutathione S transferase D8)
- GstD9 (Glutathione S transferase D9)
- GstE1 (Glutathione S transferase E1)
- GstE10 (Glutathione S transferase E10)
- GstE11 (Glutathione S transferase E11)
- GstE12 (Glutathione S transferase E12)
- GstE13 (Glutathione S transferase E13)
- GstE14 (Glutathione S transferase E14)
- GstE2 (Glutathione S transferase E2)
- GstE3 (Glutathione S transferase E3)
- GstE4 (Glutathione S transferase E4)
- GstE5 (Glutathione S transferase E5)
- GstE6 (Glutathione S transferase E6)
- GstE7 (Glutathione S transferase E7)
- GstE8 (Glutathione S transferase E8)
- GstE9 (Glutathione S transferase E9)
- GstO1 (Glutathione S transferase O1)
- GstO2 (Glutathione S transferase O2)
- GstO3 (Glutathione S transferase O3)
- GstS1 (Glutathione S transferase S1)
- GstT1 (Glutathione S transferase T1)
- GstT2 (Glutathione S transferase T2)
- GstT3 (Glutathione S transferase T3)
- GstT4 (Glutathione S transferase T4)
- GstZ1 (Glutathione S transferase Z1)
- GstZ2 (Glutathione S transferase Z2)
- Ide (Insulin degrading metalloproteinase)
- Psa (Puromycin sensitive aminopeptidase)
- Psn (Presenilin)
- se (sepia)
- SP1029 (SP1029)
- Spase12 (Spase 12-subunit)
- Spase22-23 (Spase 22/23-subunit)
- Spase25 (Spase 25-subunit)
- Spp (Signal peptide peptidase)
- SppL (Signal peptide peptidase-like)
- superdeath (Suppressor of ER stress-induced death)
- svr (silver)
- twr (twisted bristles roughened eye)
